# UV-damage excision repair

Organism: Drosophila melanogaster
Source: Gene Ontology annotations
Aspect: biological process
Evidence codes: IBA biological aspect of ancestor; IMP mutant phenotype

A DNA repair process that is initiated by an endonuclease that introduces a single-strand incision immediately 5' of a UV-induced damage site. UV-damage excision repair acts on both cyclobutane pyrimidine dimers (CPDs) and pyrimidine-pyrimidone 6-4 photoproducts (6-4PPs).

Genes annotated directly (3):
- Ercc1 (Ercc1): involved in, IBA
- mus201 (mutagen-sensitive 201): involved in, IMP PMID:11367570
- Xpac (Xeroderma pigmentosum group A-like): involved in, IBA

Identifier: GO:0070914
Synonyms: UV-damaged DNA endonuclease-dependent excision repair; UVDE-dependent excision repair; UVER
Parent terms: is a DNA repair; is a cellular response to UV
